Transcription factor: ZNF430 (zinc finger protein 430)
Species: Homo sapiens
Database: ChEA3 tissue library, adipose
Content: genes co-expressed with the factor in samples of this tissue

Co-expressed genes (300):
DNAJC2, RP11-307A17.2, ZNF101, PCDHA4, TLK2, RPP14, SFXN2, AC004386.4, ESCO1, RGPD8, TPRXL, ZNF382, RP11-47I22.4, DISP2, RPS23P8, ZNF99, ZNF253, SCD5, ZNF329, RBM14-RBM4, BBS9, ZNF844, TPM3P9, KCNMB3, HRNR,
CHRNA7, H4C9, LINC02210, LRRTM2, ZNF257, RGMA, MCM8, SMC6, NME7, EPHA10, CEP250, ANKUB1, MLYCD, CTD-3006G17.2, BCLAF3, RP11-603J24.9, ZNF766, SAMD5, NCOA2, STON2, TRPV3, MTO1, FGF23, ZNF445, CTD-3105H18.18,
BMPR1A, FAM120C, STAP2, ZNF80, CHST6, PCDHB5, XXBAC-B562F10.11, RFFL, RP11-480I12.9, PPIP5K2, MYO3A, GNRHR2, PIGFP2, RP11-402K9.1, OR4K8P, RP11-420K14.9, PRPF38AP2, IFITM5, EIF1P3, ZNF426, CENPC, HNRNPA1P4, LILRA5, ACTBP8, MMAA,
FRG1EP, A2ML1, RP11-20I23.1, VWA5B2, RP11-87C12.2, ARID2, CH17-184J24.1, MAFA, ANXA2P2, PLPPR3, ZNF44, AHSP, FTH1P10, SNORC, DPPA4, CEP89, RP11-154D6.2, SLC16A10, ZNF566, SHPRH, RYR3, OLR1, CYP4F11, STIL, MACROD2,
OR5BK1P, MAP3K12, SPATA6, TEKT3, TMEM192, TESPA1, PON3, BRD7P2, ANKRD50, ZNF559, CRACR2A, WDPCP, RCOR2, FAM149A, DMC1, CCP110, UBE2Q2P2, ASPHD2, CBL, LATS1, RNF168, TAF5, KYNU, NAV3, SOX6,
DUOX1, TNRC18P1, FAM241A, UBN2, SCNN1A, RP11-561B11.2, ZFP30, DPF1, BPTF, AGO3, CYB5R2, LCLAT1, RHEX, RP4-791C19.1, CYTH2, FGD6, RSBN1L, AMT, GCOM1, PIPSL, PTRH2, BOD1L1, NUGGC, DTYMK, VPS26C,
MYCL, KRT8P12, RP11-452N17.1, SHISA7, CDH12, CPEB2, ZNF419, WDR89, TRIML2, TIPIN, DPY19L1P2, IFT172, TMEM17, GSK3B, CDYL, POC5, ZNF714, ZNF792, SBK1, TOR1AIP2, TOR1B, MCOLN3, RLIMP2, TTC39A, RP11-244J10.1,
LBX2, SYAP1, NEURL1, CTC-338M12.13, SPTBN4, RP1-159M24.1, RPL14P3, RP11-176H8.3, RPL37P23, UBR2, ANKRD17, HFM1, ATAD3C, PGPEP1, PAAF1, RP11-386M24.4, BTBD19, CRNKL1, DBT, AC006014.8, APC, PSMD9, EFHC2, ABCC10, ZNF71,
VPS8, NOL9, SLC60A2, FLT3LG, H4C16, CFHR1, VCPIP1, PDE3A, FTH1P20, ZNF471, NUP155, ABC13-48559800H2.1, EEF1AKMT3, PCNX4, NOPCHAP1, FRK, TBC1D32, PPDPFL, ST8SIA1, BLOC1S3, PKD1L1, HEY2, MTX3, SFMBT2, RP11-475C16.1,
HS3ST1, ASXL2, KIAA1328, IL17RA, PHACTR1, PDE6A, ARG2, HTN1, NEDD8-MDP1, RGS16, ECPAS, HOOK3, RP11-73B2.6, ZNF561, ZNF638, TUBB2BP1, ATP10B, ZNF385D, ZFP62, RLF, MTMR9, ANKRD36C, CCDC144BP, XRCC2, TEX9,
SPINK9, HSP90AB3P, HES7, GLB1L3, ZMYM2, SFT2D2, RBM27, RUBCNL, KLHL4, MARK2, MXD3, SEPTIN1, HERC2P4, RPAP2, USP8, THADA, KDM6A, ZNF562, RABGAP1L, AAK1, ZNF660, HTN3, TBC1D5, POPDC1, MCF2L2,
HELZ, VPS13B, BMP2K, ASB3, NRBF2P3, MYO10, TTC21A, CCDC122, HELB, ANKRD36BP2, ALG11, CFAP251, ZCCHC8, ZFHX4, SETDB2, CDC5L, LINC02898, CTCFL, ICE2, TTPAL, MIPOL1, ZNF670-ZNF695, PCDHGA8, NBEAL1, AC008072.1
